Organism: Mus musculus
Source: Gene Ontology annotations
Aspect: biological process
Evidence codes: IMP mutant phenotype

Genes annotated directly (1):
- Sptlc1 (serine palmitoyltransferase, long chain base subunit 1): involved in, IMP PMID:28100772

Further genes annotated to more specific terms (1):
- Lep (leptin)

GO term: regulation of fat cell apoptotic process
Any process that modulates the frequency, rate or extent of fat cell apoptotic process.
Identifier: GO:1904649
Synonyms: regulation of adipocyte apoptotic process; regulation of adipose cell apoptotic process
Parent terms: is a regulation of apoptotic process
Regulates: regulates fat cell apoptotic process
Child terms with annotated genes: positive regulation of fat cell apoptotic process (1)
